# cellular response to caffeine

Organism: Rattus norvegicus
Source: Gene Ontology annotations
Aspect: biological process
Evidence codes: IEA electronic annotation; IEP expression pattern; ISO sequence orthology; ISS sequence or structural similarity

Any process that results in a change in state or activity of a cell (in terms of movement, secretion, enzyme production, gene expression, etc.) as a result of a caffeine stimulus. Caffeine is an alkaloid found in numerous plant species, where it acts as a natural pesticide that paralyzes and kills certain insects feeding upon them.

Genes annotated directly (13):
- Slc8a1 (solute carrier family 8 member A1): involved in, ISO
- Selenon (selenoprotein N): acts upstream of or within, ISO
- Tmem38b (transmembrane protein 38B): acts upstream of or within, ISO
- Ryr2 (ryanodine receptor 2): acts upstream of or within, ISO | involved in, ISS; IEA; ISO
- Chek1 (checkpoint kinase 1): involved in, IEP PMID:11278490
- Casq2 (calsequestrin 2): involved in, ISO
- Ppargc1a (PPARG coactivator 1 alpha): involved in, IEP PMID:17516843
- Ryr1 (ryanodine receptor 1): involved in, ISS; ISO
- Trpa1 (transient receptor potential cation channel, subfamily A, member 1): involved in, IEP PMID:22319196
- Cacna1s (calcium voltage-gated channel subunit alpha1 S): involved in, ISS
- Gstm7 (glutathione S-transferase, mu 7): involved in, IEA
- Tmem38a (transmembrane protein 38a): acts upstream of or within, ISO
- Gstm2 (glutathione S-transferase mu 2): involved in, ISO

Identifier: GO:0071313
Parent terms: is a response to caffeine; is a cellular response to alkaloid; is a cellular response to purine-containing compound
